Disease: Wolcott-Rallison syndrome
Species: Danio rerio
Database: Alliance of Genome Resources disease annotations
Description: A syndrome that is characterized by permanent neonatal diabetes mellitus with multiple epiphyseal dysplasia, osteoporosis, growth retardation and frequently hepatic and renal dysfunction that has material basis in homozygous mutation in the eukaryotic translation initiation factor 2 alpha kinase 3 (EIF2AK3) gene on chromosome 2p11.2.
Identifier: DOID:0090060
Synonyms: EIF2AK3-related condition; IDDM-MED syndrome; multiple epiphyseal dysplasia with early-onset diabetes mellitus; Wolcott-Rallison dysplasia
Parent terms: is a autosomal recessive disease; is a syndrome; is a osteochondrodysplasia; is a type 1 diabetes mellitus
Evidence codes: IEA electronic annotation

Associated genes (1):
- eif2ak3 (eukaryotic translation initiation factor 2 alpha kinase 3): implicated via orthology, IEA based on EIF2AK3 (Hsa), Eif2ak3 (Mmu)
